# mesoderm formation (GO:0001707)

Organism: Danio rerio
Source: FishEnrichr library GO Biological Process 2018
Set type: genes annotated to a Gene Ontology biological process

Genes (20):
mespaa mespba tbx16 tbxta acvr1ba wnt8a dand5 foxh1 rock2a mespbb tdgf1 mespab bmp4 msgn1 tll1 lef1 dharma tbx16l sp5l ndr2
